# voltage-gated potassium channel complex

Organism: Homo sapiens
Source: Harmonizome dataset COMPARTMENTS Text-mining Protein Localization Evidence Scores
Set type: cellular component
Association: protein-cellular component associations from automated text-mining of biomedical literature
Measurement: association by text-mining

A protein complex that forms a transmembrane channel through which potassium ions may cross a cell membrane in response to changes in membrane potential. (Gene Ontology, GO_0008076)

Genes (16):
LGI1, CNTNAP2, DPYSL5, GAD2, DPP6, CNTN2, PNMA2, CAMP, KCNC1, KCNA1, NALF2, AMPH, GZMB, AQP4, CHRNA4, HLA-C
